Organism: Macaca mulatta
Source: Gene Ontology annotations
Aspect: biological process
Evidence codes: IBA biological aspect of ancestor; IEA electronic annotation; ISS sequence or structural similarity

Genes annotated directly (4):
- ILK (integrin linked kinase): involved in, IBA; IEA
- LAMB1 (laminin subunit beta 1): involved in, IBA; IEA
- PARVA (parvin alpha): involved in, IBA; IEA
- TYRO3 (TYRO3 protein tyrosine kinase): involved in, ISS

Genes annotated directly: involved in, IEA (20):
ANTXR1, EFNA1, EPHA1, EPHB3, FER, FERMT2, FERMT3, FN1, ITGA4, ITGA8, ITGAV, ITGB3, ITGB7, LAMC1, PEAK1, POPDC1, RAB1A, RHOA, SRCIN1, TEK

Genes annotated directly: involved in, IBA (10):
- MEGF11 (multiple EGF like domains 11)
- PARVG (parvin gamma)
- RADIL (Rap associating with DIL domain)
- NTN4 (netrin 4)
- MEGF9 (multiple EGF like domains 9)
- LAMB4 (laminin subunit beta 4)
- LAMB2 (laminin subunit beta 2)
- PXN (paxillin)
- PARVB (parvin beta)
- LAMB3 (laminin subunit beta 3)

GO term: substrate adhesion-dependent cell spreading
The morphogenetic process that results in flattening of a cell as a consequence of its adhesion to a substrate.
Identifier: GO:0034446
Synonyms: cell spreading during cell substrate adhesion; substrate adhesion dependent cell spreading
Parent terms: is a cell-substrate adhesion
